Organism: Homo sapiens
Source: Harmonizome dataset DepMap CRISPR Gene Dependency
Set type: cell line
Association: gene-cell line associations by sensitivity of cell line to gene knockdown
Measurement: relative cell proliferation

Genes (292):
TEX30 KCNE2 ATM SRGAP1 FIRRM RHNO1 NBN ZNF263 CLIC1 TAOK1 CENPQ NF2 LLGL2 TNFAIP3 OR8G5 GSR CENPU CAMSAP2 MYL6 ABCD2 HNRNPUL1 USP14 KLF4 GDI2 SLK
PMS2 NFKB2 MAP3K19 TP53BP1 PPIG TDP1 SEC23B MYO9B GPT2 ARRB2 TMEM117 THAP7 TRAPPC12 SHLD1 CTNND1 CKAP2 HUNK SLC16A7 CHMP1A PARP1 PSG2 SMARCC1 TMEM82 HMCES XRCC1
APEX2 RAB8A OR5T1 CIP2A CENPO RAB35 DDI2 MKI67 HERC2 SPECC1L CNTN1 ZNF680 NGLY1 OR5T3 PSG11 TNPO2 CALM1 POLQ HSPA13 FCHO2 ZNF653 RASA4B DNAJC18 XRCC4 COL8A2
DCP2 IQGAP1 PSG6 NKAPD1 TTC7A LCN2 LTN1 QSOX1 HMGXB4 PPHLN1 RNH1 TMEM200B MGAT5B DNAL4 CPNE8 MCPH1 GSTT2B FIGNL1 SYNGR2 ROR2 PKNOX2 ZBTB43 CLN6 KCNIP2 CEBPB
HELLS NONO MNT OR52K1 FSCN2 MAPK1 RBM18 SACK1D PARN DAND5 CASP5 NELL2 IST1 DHX40 YLPM1 PGLYRP2 SIRT4 WIPI2 ACRV1 CRIM1 MFNG MLEC VPS4B C20orf144 LATS2
RUNX1 TIAL1 GLMN SEC31A PTN ZKSCAN7 XCL1 OR2D2 KHSRP HTN1 USP15 TBC1D26 TRAPPC13 MBD2 KAT14 PRADC1 ODAD3 HLA-C WNK4 TP63 CENPP FES HTR7 FKBPL PROC
ADPRH HAT1 PRKACA SERPINB6 DCTN1 LARP1 CBFB HCAR3 CD200R1L TRAPPC2L EDC4 NFE2L1 ZNF622 CTNNA1 MESP2 ELK1 JUNB FDXACB1 NT5M ATP6V0E1 C22orf31 KEAP1 LIN54 RASA2 SLC12A7
SOX9 HDLBP AGMO HOXA10 RBM45 TMEM63C AGO4 EGFR MARK2 PXN OR4F6 SBF1 OR10A3 EPB41L4A P3H2 SH3GLB2 CERS4 CSHL1 THRAP3 GRK2 GOLGA6D OR7G1 PRR14 BTBD9 CCDC6
LGALS9B TEAD3 LIG1 JAG1 SNRPA AAGAB PRKRIP1 NR0B2 CAPN14 MLLT11 CDH3 MMP24 DENND1C ARHGAP9 TRMT6 PLEKHH2 DLAT TAX1BP3 INHBE SLAMF6 DEPDC1 ZNF121 TMPO TNIP1 BTBD10
GLUL OR4P4 ITGB4 PITRM1 NOMO1 LZTR1 SCAF4 EXD1 CNTFR OR8B4 OR5W2 PI4K2A CFH CIZ1 JKAMP ZNF148 DNAJC30 ZNF714 MZT2B LIN9 CEP290 DRG1 PPM1F NOTCH3 PSMD9
GNG11 GORAB ASB6 AKTIP SUGP2 CDK2AP1 TOR2A OR5D18 APC TCFL5 MT1A AASDHPPT PSG9 VMA21 GAB1 RGPD4 PILRB LRMDA GIT2 ARHGEF7 OR8A1 NNMT CLHC1 CDK8 BBOF1
AFM LRRC37A3 CEP44 STXBP3 ZNF681 ASPSCR1 KGD4 UBE2Z E2F3 CLU CFAP418 MIDN OR10H4 LRP1B SEMA3A TANK CAND1

Set: ICC15
Intrahepatic Cholangiocarcinoma cell line (Cancer Dependency Map)
Link: https://depmap.org/portal/cell_line/ACH-001841
